Organism: Mus musculus
Source: miEAA, GO Annotations indirect mature

microRNAs (1):
- mmu-miR-9-5p

microRNA set: regulation of growth plate cartilage chondrocyte proliferation (GO:0003420)
